GO term: histone benzoyllysine debenzoylase activity
Species: Macaca mulatta
Database: Gene Ontology annotations
Description: Catalysis of the reaction: N(6)-benzoyl-L-lysyl-[protein] + NAD+ + H2O = 2''-O-benzoyl-ADP-D-ribose + nicotinamide + L-lysyl-[protein].
Identifier: GO:0140228
Parent terms: is a histone modifying activity
Aspect: molecular function
Evidence codes: IEA electronic annotation

Genes annotated directly (1):
- SIRT2 (sirtuin 2): enables, IEA
